Organism: Homo sapiens
Source: KEA3, Cheng.PPI library
Content: binding partners compiled by Cheng and colleagues

Interacting proteins (9):
- GOLGB1 (golgin B1)
- H2BC21 (H2B clustered histone 21)
- ATF2 (activating transcription factor 2)
- COIL (coilin)
- TFAP4 (transcription factor AP-4)
- RAN (RAN, member RAS oncogene family)
- TP53 (tumor protein p53)
- SIRT3 (sirtuin 3)
- PLK3 (polo like kinase 3)

Kinase: VRK1 (VRK serine/threonine kinase 1)
